Organism: Homo sapiens
Source: Harmonizome dataset DGIdb Drug Targets 2026
Set type: drug
Association: protein-drug associations by data aggregation and curation
Measurement: association by data aggregation

Genes (23):
- CPA2 (carboxypeptidase A2)
- ATL2 (atlastin GTPase 2)
- MYBBP1A (MYB binding protein 1a)
- ETV6 (ETS variant transcription factor 6)
- SPINK1 (serine peptidase inhibitor Kazal type 1)
- IL16 (interleukin 16)
- ASNS (asparagine synthetase (glutamine-hydrolyzing))
- RFXAP (regulatory factor X associated protein)
- PYGL (glycogen phosphorylase L)
- CCHCR1 (coiled-coil alpha-helical rod protein 1)
- NFATC2 (nuclear factor of activated T cells 2)
- SOD2 (superoxide dismutase 2)
- ATF5 (activating transcription factor 5)
- F5 (coagulation factor V)
- PNPLA3 (patatin like domain 3, 1-acylglycerol-3-phosphate O-acyltransferase)
- XRCC1 (X-ray repair cross complementing 1)
- GATA3 (GATA binding protein 3)
- IL10 (interleukin 10)
- LPL (lipoprotein lipase)
- MTHFR (methylenetetrahydrofolate reductase)
- HLA-DRB1 (major histocompatibility complex, class II, DR beta 1)
- GRIA1 (glutamate ionotropic receptor AMPA type subunit 1)
- TYMS (thymidylate synthetase)

Gene set: ASPARAGINASE
Link: https://dgidb.org/results?searchType=drug&searchTerms=ASPARAGINASE
